negative regulation of amniotic stem cell differentiation
Rattus norvegicus, Gene Ontology annotations

Any process that stops, prevents or reduces the frequency, rate or extent of amniotic stem cell differentiation.

Identifier: GO:2000798
Parent terms: is a negative regulation of mesenchymal stem cell differentiation; is a regulation of amniotic stem cell differentiation
Regulates: negatively regulates amniotic stem cell differentiation
Aspect: biological process
Evidence codes: ISO sequence orthology; ISS sequence or structural similarity

Genes annotated directly (1):
- Rest (RE1-silencing transcription factor): involved in, ISS; ISO
